Organism: Homo sapiens
Source: DISEASES (Jensen lab), knowledge channel; confidence from 1 to 5

Genes annotated directly: confidence 5, MedlinePlus (9):
- CABP4 (calcium binding protein 4)
- CHRNA2 (cholinergic receptor nicotinic alpha 2 subunit)
- CHRNA4 (cholinergic receptor nicotinic alpha 4 subunit)
- CHRNB2 (cholinergic receptor nicotinic beta 2 subunit)
- CRH (corticotropin releasing hormone)
- DEPDC5 (DEP domain containing 5, GATOR1 subcomplex subunit)
- KCNT1 (potassium sodium-activated channel subfamily T member 1)
- NPRL2 (NPR2 like, GATOR1 complex subunit)
- NPRL3 (NPR3 like, GATOR1 complex subunit)

Term: autosomal dominant nocturnal frontal lobe epilepsy
A frontal lobe epilepsy that is characterized by autosomal dominant inheritance with childhood onset of clusters of brief nocturnal motor seizures with hyperkinetic or tonic manifestations.
Identifier: DOID:0060681
Synonyms: ADNFLE; autosomal dominant epilepsy; ENFL; FAMILIAL SLEEP-RELATED HYPERMOTOR EPILEPSY; nocturnal epilepsy, frontal lobe type; nocturnal frontal lobe epilepsy
Parent terms: is a autosomal dominant disease; is a frontal lobe epilepsy
